# KLF10 (KLF transcription factor 10)

Organism: Homo sapiens
Source: ChEA3 tissue library, colon
Content: genes co-expressed with the factor in samples of this tissue

Co-expressed genes (300):
ZNF574 ZNF408 MRPL43 MSL2 AC004980.7 PIK3R2 BBS1 RP11-77K12.1 CDK9 SNAPC2 BORCS8-MEF2B BLOC1S4 PIP4K2C C1orf52 RP11-244H3.4 DDX20 AUP1 BOLA3 F8A3 TMED5 AC104532.2 COG1 NDUFA7 C19orf53 RP11-20I23.3
DR1 SNU13 REEP4 GALT SLC29A3 PIN1 CAAP1 PLPBP MTRR EMC4 COMMD7 ATAT1 FKBP2 NDUFB6 ZNF706 LRRC24 TTLL4 DDX49 ZNF606 POLR2I SPIDR TRIP4 TMEM230 NOL7 MARCHF3
AC241585.1 EWSR1 AC011513.3 KXD1 RP11-404P21.8 METAP1 OST4 POMK TPP1 TICAM2 GSS SBDSP1 COPE CCNT2 C14orf119 FOLR2 ARL6IP6 DYNLT2 C1orf210 TRIB1 PEX14 PLPP6 NELFE SLC75A1 MIF4GD
RP11-80H5.5 RP5-874C20.8 DHX16 ATP6AP1 RNF5 UBQLN4 SPRTN PRSS3 DTNBP1 OTUB1 DCAKD RTL8A DCAF6 RP11-561C5.4 ZNF576 GOLGA7 BRK1 CDK2AP2 PFN1 CHMP6 ZNF691 TMSB4XP4 ABHD14B RAD23A CDPF1
DNAJC15 ABCC11 UBE2E2 SUPT3H ADRM1 NDUFC2-KCTD14 WASH3P OXNAD1 CARINH INTS4 CLPTM1 TSSC4 PPDPF GNG5 SYNJ2BP-COX16 ABHD8 ECD NPHP3-ACAD11 COA4 CUX1 PSMD10 MRFAP1L1 CCL15-CCL14 PCTP CH507-9B2.1
DPY19L2P3 LAMTOR1 CCDC159 RETREG3 RBX1 TBP SH3BGRL3 SLC22A17 RANBP3 EIF2B1 SPA17 GARIN5A ZBTB17 NAA16 SQOR MRPL34 ATF1 COPS5 UBE2L5 DAD1 PEX16 TMEM69 CMTM7 ORC3 CARD19
RP1-169K13.3 CTC-487M23.8 TMEM98 PRPF19 HAUS7 EXOSC5 OLFML3 RP11-196G11.1 SNURF STAM2 TMEM134 ZNF226 GTF2E1 COMMD10 DND1P1 PKN2 ST6GALNAC4 CISD1 TMEM143 PARP3 FARS2 COMMD5 RP11-371E8.4 RPP25L NAA38
CCR10 B3GNT8 MCEE MFSD8 RP11-302M6.4 FLYWCH2 PMF1-BGLAP SLC35A4 PDCL3 RAB7A ATP5PF C10orf95 RABGGTA TAPBP FSAF1 MAGEH1 JOSD2 CXCL16 SPATA2L TMEM70 ADGRF3 CAMTA1 PRR15L RSBN1L C9orf152
RNF146 IQSEC2 HCFC1R1 TMEM217 OGDH C19orf67 RP11-849H4.2 GATB CENPM BABAM1 ETFRF1 ATP23 SUCLG1 DDX12P RNF25 TCN2 ZNF687 AK8 STX5 METTL14 CXCL14 TENT2 OSGIN1 MPV17 ZFP64
PTPDC1 ZBTB45 XRCC1 PPAN UBALD1 C20orf96 YIPF2 SIRT7 STK16 AL358852.1 MAPK7 RPTOR MRPL12 SAAL1 RP11-497H16.7 CYTH1 GTF3C5 CCDC92B ABHD13 SCAF1 HECTD2 FXYD1 TBC1D31 ISCA1 MKRN2OS
B3GAT3 C8orf82 ZNRF2 RPUSD1 MAP1LC3A AC141586.5 TMEM171 RGS10 SRR KDELR1 RP4-613B23.5 KGD4 LXN FKBP1B ELL DHRS4 ANKMY1 BFAR ZNF232 CWC22 NDUFB10 RAB2A AIFM2 MTLN ZNF507
NDUFA12 LONRF3 EAF2 CHCHD5 ZNF346 BTD EIF4G2 USB1 SOX30 ARF3 POU4F2 RP11-474G23.1 CDADC1 RNASE6 IFI35 SDAD1 TBC1D10A TECR NUDT16L2P NABP2 UMAD1 OGFOD1 SOCS4 RNPC3 PPP1R7
